# negative regulation of lipid transport

Organism: Homo sapiens
Source: Gene Ontology annotations
Aspect: biological process
Evidence codes: IEA electronic annotation; IMP mutant phenotype

Any process that stops, prevents, or reduces the frequency, rate or extent of the directed movement of lipids into, out of or within a cell, or between cells, by means of some agent such as a transporter or pore.

Genes annotated directly (4):
- NR1H3 (nuclear receptor subfamily 1 group H member 3): involved in, IMP PMID:17693624; IEA
- NR1H2 (nuclear receptor subfamily 1 group H member 2): involved in, IMP PMID:17693624; IEA
- ITGAV (integrin subunit alpha V): involved in, IMP PMID:15215180
- ITGB3 (integrin subunit beta 3): involved in, IMP PMID:15215180

Further genes annotated to more specific terms (48):
- MIR9-1 (microRNA 9-1)
- APOA2 (apolipoprotein A2)
- MIR758 (microRNA 758)
- MIR27B (microRNA 27b)
- MIR206 (microRNA 206)
- MIR301B (microRNA 301b)
- MIR302A (microRNA 302a)
- EGF (epidermal growth factor)
- MIR185 (microRNA 185)
- PCSK9 (proprotein convertase subtilisin/kexin type 9)
- MIR128-1 (microRNA 128-1)
- AKT1 (AKT serine/threonine kinase 1)
- MIR144 (microRNA 144)
- SHH (sonic hedgehog signaling molecule)
- APOC1 (apolipoprotein C1)
- MIR33B (microRNA 33b)
- CRY2 (cryptochrome circadian regulator 2)
- ACSL4 (acyl-CoA synthetase long chain family member 4)
- RPL36 (ribosomal protein L36)
- APOC2 (apolipoprotein C2)
- MIR27A (microRNA 27a)
- MIR33A (microRNA 33a)
- MIR145 (microRNA 145)
- ABCA2 (ATP binding cassette subfamily A member 2)
- MIR19B1 (microRNA 19b-1)
- MIR148A (microRNA 148a)
- KCNK9 (potassium two pore domain channel subfamily K member 9)
- CRY1 (cryptochrome circadian regulator 1)
- IRS2 (insulin receptor substrate 2)
- THBS1 (thrombospondin 1)
- NFKBIA (NFKB inhibitor alpha)
- APOC3 (apolipoprotein C3)
- MIR130B (microRNA 130b)
- MIR26A1 (microRNA 26a-1)
- ADIPOQ (adiponectin, C1Q and collagen domain containing)
- MIR17 (microRNA 17)
- MIR613 (microRNA 613)
- MIR93 (microRNA 93)
- FIS1 (fission, mitochondrial 1)
- APOE (apolipoprotein E)
- CYP4F2 (cytochrome P450 family 4 subfamily F member 2)
- AKT2 (AKT serine/threonine kinase 2)
- TSPO (translocator protein)
- MAPK3 (mitogen-activated protein kinase 3)
- SREBF2 (sterol regulatory element binding transcription factor 2)
- PLA2G10 (phospholipase A2 group X)
- MIR30C1 (microRNA 30c-1)
- PLA2R1 (phospholipase A2 receptor 1)

Identifier: GO:0032369
Synonyms: down regulation of lipid transport; down-regulation of lipid transport; downregulation of lipid transport
Parent terms: is a regulation of lipid transport; is a negative regulation of transport; is a negative regulation of lipid localization
Regulates: negatively regulates lipid transport
Child terms with annotated genes: negative regulation of sterol transport (34); negative regulation of intracellular lipid transport (5); negative regulation of acylglycerol transport (1); negative regulation of lipid transport across blood-brain barrier (1); negative regulation of fatty acid transport (8); negative regulation of steroid hormone secretion (4); negative regulation of phospholipid transport (2)
